embryonic skeletal system morphogenesis
Danio rerio, Gene Ontology annotations

The process in which the anatomical structures of the skeleton are generated and organized during the embryonic phase.

Identifier: GO:0048704
Synonyms: embryonic skeletal morphogenesis
Parent terms: is a embryonic organ morphogenesis; is a skeletal system morphogenesis; part of embryonic skeletal system development
Child terms with annotated genes: embryonic cranial skeleton morphogenesis (126); embryonic skeletal joint morphogenesis (8)
Aspect: biological process
Evidence codes: IBA biological aspect of ancestor

Genes annotated directly: involved in, IBA (14):
- hoxc9a (homeobox C9a)
- hoxa3a (homeobox A3a)
- hoxb4a (homeobox B4a)
- hoxb9a (homeobox B9a)
- alx1 (ALX homeobox 1)
- hoxd9a (homeobox D9a)
- hoxa9a (homeobox A9a)
- hoxb3a (homeobox B3a)
- hoxc3a (homeobox C3a)
- hoxa9b (homeobox A9b)
- hoxa4a (homeobox A4a)
- hoxd3a (homeobox D3a)
- hoxc4a (homeobox C4a)
- hoxd4a (homeobox D4a)

Further genes annotated to more specific terms (132):
- tln1 (talin 1)
- cyp26b1 (cytochrome P450 family 26 subfamily B member 1)
- hand2 (heart and neural crest derivatives expressed 2)
- meis1b (Meis homeobox 1 b)
- ponzr1 (plac8 onzin related protein 1)
- ednrab (endothelin receptor type Ab)
- irf6 (interferon regulatory factor 6)
- adarb1a (adenosine deaminase RNA specific B1a)
- wls (Wnt ligand secretion mediator)
- chd7 (chromodomain helicase DNA binding protein 7)
- sec24d (SEC24 homolog D, COPII coat complex component)
- dlx4b (distal-less homeobox 4b)
- meis2a (Meis homeobox 2a)
- pitx2 (paired-like homeodomain 2)
- vdrb (vitamin D receptor b)
- dlx2b (distal-less homeobox 2b)
- tshz2 (teashirt zinc finger homeobox 2)
- shhb (sonic hedgehog signaling molecule b)
- sec23b (SEC23 homolog B, coat complex II component)
- ndnf (neuron-derived neurotrophic factor)
- kmt2d (lysine methyltransferase 2D)
- chd5 (chromodomain helicase DNA binding protein 5)
- fras1 (Fraser extracellular matrix complex subunit 1)
- wars1 (tryptophanyl-tRNA synthetase 1)
- runx3 (RUNX family transcription factor 3)
- smo (smoothened, frizzled class receptor)
- alx3 (ALX homeobox 3)
- eif3ea (eukaryotic translation initiation factor 3, subunit E, a)
- mmachc (metabolism of cobalamin associated C)
- gper1 (G protein-coupled estrogen receptor 1)
- nipblb (NIPBL cohesin loading factor b)
- wnt5b (wingless-type MMTV integration site family, member 5b)
- kras (KRas proto-oncogene, GTPase)
- sphk2 (sphingosine kinase 2)
- smoc2 (SPARC related modular calcium binding 2)
- esr1 (estrogen receptor 1)
- pygo2 (pygopus homolog 2 (Drosophila))
- hacl2 (2-hydroxyacyl-CoA lyase 2)
- rbm24b (RNA binding motif protein 24b)
- alcama (activated leukocyte cell adhesion molecule a)
- bicra (BRD4 interacting chromatin remodeling complex associated protein)
- dcaf7 (ddb1 and cul4 associated factor 7)
- rap1ab (RAP1A, member of RAS oncogene family b)
- med14 (mediator complex subunit 14)
- rnf2 (ring finger protein 2)
- dlx3b (distal-less homeobox 3b)
- rap1b (RAP1B, member of RAS oncogene family)
- rbm24a (RNA binding motif protein 24a)
- phf8 (PHD finger protein 8)
- mia2 (MIA SH3 domain ER export factor 2)
- kdm6a (lysine demethylase 6A)
- sec23a (Sec23 homolog A, coat complex II component)
- lrp5 (low density lipoprotein receptor-related protein 5)
- plcb3 (phospholipase C, beta 3 (phosphatidylinositol-specific))
- fsta (follistatin a)
- kdm2bb (lysine demethylase 2B b)
- disp1 (dispatched RND transporter family member 1)
- crispld2 (cysteine rich secretory protein LCCL domain containing 2)
- gnptab (N-acetylglucosamine-1-phosphate transferase subunits alpha and beta)
- dlx2a (distal-less homeobox 2a)
- htt (huntingtin)
- gja1b (gap junction protein alpha 1b)
- caspa (caspase a)
- nog3 (noggin 3)
- msx1b (muscle segment homeobox 1b)
- smchd1 (structural maintenance of chromosomes flexible hinge domain containing 1)
- scfd1 (sec1 family domain containing 1)
- nkx2-5 (NK2 homeobox 5)
- pard3ab (par-3 family cell polarity regulator alpha, b)
- egr1 (early growth response 1)
- pdgfra (platelet-derived growth factor receptor, alpha polypeptide)
- spns2 (SPNS lysolipid transporter 2, sphingosine-1-phosphate)
- foxe1 (forkhead box E1)
- hcfc1b (host cell factor C1b)
- tbx1 (T-box transcription factor 1)
- rpl13 (ribosomal protein L13)
- rad21a (RAD21 cohesin complex component a)
- esr2b (estrogen receptor 2b)
- mab21l2 (mab-21-like 2)
- pkdccb (protein kinase domain containing, cytoplasmic b)
- prdm5 (PR domain containing 5)
- ece1 (endothelin converting enzyme 1)
- nkx3-2 (NK3 homeobox 2)
- plxna3 (plexin A3)
- nipbla (NIPBL cohesin loading factor a)
- nbas (NBAS subunit of NRZ tethering complex)
- fam20b (FAM20B glycosaminoglycan xylosylkinase)
- pard3aa (par-3 family cell polarity regulator alpha, a)
- ep300b (EP300 lysine acetyltransferase b)
- hmgcs1 (3-hydroxy-3-methylglutaryl-CoA synthase 1 (soluble))
- fam50a (family with sequence similarity 50 member A)
- shha (sonic hedgehog signaling molecule a)
- pkn2a (protein kinase N2a)
- fn1a (fibronectin 1a)
- sharpin (SHANK-associated RH domain interacting protein)
- sema3d (sema domain, immunoglobulin domain (Ig), short basic domain, secreted, (semaphorin) 3D)
- dlx1a (distal-less homeobox 1a)
- hmgcrb (3-hydroxy-3-methylglutaryl-CoA reductase b)
- grhl3 (grainyhead like transcription factor 3)
- hoxa11a (homeobox A11a)
- ocrl (OCRL inositol polyphosphate-5-phosphatase)
- med12 (mediator complex subunit 12)
- gfpt1 (glutamine--fructose-6-phosphate transaminase 1)
- cnbpa (CCHC-type zinc finger, nucleic acid binding protein a)
- pdgfrb (platelet-derived growth factor receptor, beta polypeptide)
- shrprbck1r (sharpin and rbck1 related)
- fgf8a (fibroblast growth factor 8a)
- bcl9 (BCL9 transcription coactivator)
- polr1d (RNA polymerase I and III subunit D)
- hoxc11a (homeobox C11a)
- wnt4 (wingless-type MMTV integration site family, member 4)
- fgf3 (fibroblast growth factor 3)
- dlx5a (distal-less homeobox 5a)
- edaradd (EDAR associated via death domain)
- hdac4 (histone deacetylase 4)
- erbb3b (erb-b2 receptor tyrosine kinase 3b)
- mia3 (MIA SH3 domain ER export factor 3)
- hoxd11a (homeobox D11a)
- leo1 (LEO1 component of Paf1/RNA polymerase II complex)
- tfap2a (transcription factor AP-2 alpha)
- polr1a (RNA polymerase I subunit A)
- gata3 (GATA binding protein 3)
- kat6a (lysine acetyltransferase 6A)
- rbck1 (RanBP-type and C3HC4-type zinc finger containing 1)
- pls3 (plastin 3 (T isoform))
- gria2a (glutamate ionotropic receptor AMPA type subunit 2a)
- pak1 (p21 protein (Cdc42/Rac)-activated kinase 1)
- nr1h3 (nuclear receptor subfamily 1, group H, member 3)
- hoxa11b (homeobox A11b)
- s1pr2 (sphingosine-1-phosphate receptor 2)
- macc1 (MET transcriptional regulator MACC1)
- itga8 (integrin subunit alpha 8)
